Kinase: ITK (IL2 inducible T cell kinase)
Organism: Homo sapiens
Source: PTMsigDB
Category: kinase substrate sites from in vitro kinase-to-phosphosite screens

Substrates and sites (26):
- CDK13 (cyclin dependent kinase 13): Y399
- CTH (cystathionine gamma-lyase): Y60
- EEF2 (eukaryotic translation elongation factor 2): Y671
- GTPBP4 (GTP binding protein 4): Y423
- HNRNPA2B1 (heterogeneous nuclear ribonucleoprotein A2/B1): Y347
- HNRNPR (heterogeneous nuclear ribonucleoprotein R): Y431
- HNRNPUL1 (heterogeneous nuclear ribonucleoprotein U like 1): Y68
- HNRNPUL2 (heterogeneous nuclear ribonucleoprotein U like 2): Y215
- ITK (IL2 inducible T cell kinase): Y512; Y336; Y237
- MCM5 (minichromosome maintenance complex component 5): Y11
- MYO1E (myosin IE): Y971
- PDCD6IP (programmed cell death 6 interacting protein): Y319
- POP1 (POP1 ribonuclease P/MRP subunit): Y101
- PRRC2B (proline rich coiled-coil 2B): Y1141
- PSMA2 (proteasome 20S subunit alpha 2): Y57
- PSMB5 (proteasome 20S subunit beta 5): Y133
- RBM17 (RNA binding motif protein 17): Y214
- RBM3 (RNA binding motif protein 3): Y146; Y118; Y125; Y127
- RIPK1 (receptor interacting serine/threonine kinase 1): Y341
- RPL18A (ribosomal protein L18a): Y63
- RPL27 (ribosomal protein L27): Y49
- SCAF1 (SR-related CTD associated factor 1): Y732
- SNRNP70 (small nuclear ribonucleoprotein U1 subunit 70): Y219
- SNW1 (SNW domain containing 1): Y179
- TJP1 (tight junction protein 1): Y669; Y1115
- UPF3B (UPF3B regulator of nonsense mediated mRNA decay): Y429
